CMG complex
Xenopus tropicalis, Gene Ontology annotations

A protein complex that contains the GINS complex, Cdc45p, and the heterohexameric MCM complex, and that is involved in unwinding DNA during replication.

Identifier: GO:0071162
Synonyms: unwindosome
Parent terms: is a DNA replication preinitiation complex; part of nuclear chromosome
Aspect: cellular component
Evidence codes: IEA electronic annotation; ISS sequence or structural similarity

Genes annotated directly (3):
- mcm5 (minichromosome maintenance complex component 5): part of, ISS; IEA
- mcm4 (minichromosome maintenance complex component 4): part of, ISS; IEA
- gins2 (GINS complex subunit 2 (Psf2 homolog)): part of, IEA

Genes annotated directly: part of, ISS (4):
- mcm2 (minichromosome maintenance complex component 2)
- mcm6.2 (minichromosome maintenance complex component 6 gene 2)
- mcm7 (minichromosome maintenance complex component 7)
- zmcm3 (Putative ortholog of dNA replication licensing factor MCM3)
